Organism: Mus musculus
Source: miEAA, GO Annotations indirect mature

microRNAs (7):
mmu-miR-124-3p, mmu-miR-15a-5p, mmu-miR-327, mmu-miR-340-5p, mmu-miR-539-5p, mmu-miR-541-5p, mmu-miR-706

microRNA set: postsynaptic density organization (GO:0097106)
